abnormal mammary gland luminal epithelium morphology
Mus musculus, Mouse Genome Informatics, Mammalian Phenotype annotations of single-gene genotypes

any structural anomaly of the inner cell layer of the mammary epithelium bilayer that lines the luminal surface of mammary gland ducts and alveoli; luminal cells have only limited contact with the underlying basement membrane and surrounding connective tissue; they are secretory epithelial cells characterized by the expression of the receptors for systemic hormones, i.e. estrogens, progesterone and prolactin

Identifier: MP:0013781
Parent terms: is a abnormal mammary gland epithelium morphology

Genes whose perturbation gives this phenotype (5):
- Bhlha15 (basic helix-loop-helix family, member a15): Bhlha15<tm1Skz>/Bhlha15<tm1Skz> PMID:16645041
- Frmd3 (FERM domain containing 3): Frmd3<em1Zhaj>/Frmd3<em1Zhaj> PMID:38959315
- Gja1 (gap junction protein, alpha 1): Gja1<tm2(Gjb1)Kwi>/Gja1<+> PMID:10996788
- Skil (SKI-like proto-oncogene): Skil<tm2Spw>/Skil<tm2Spw> PMID:22833129
- Slc30a2 (solute carrier family 30 (zinc transporter), member 2): Slc30a2<tm1Kgna>/Slc30a2<tm1Kgna> PMID:25851903
